Gene list: 19808870-Table2
Species: Homo sapiens
Database: Enrichr library GeneSigDB
Study: PMID:19808870
Set type: gene signatures transcribed from tables of published papers
Resource: https://pubmed.ncbi.nlm.nih.gov/22110038/

Genes (50):
AK2, AURKB, BUB1B, CCL4, CDC7, CDK1, CHEK1, CXCL10, DAPK1, EGFR, EPHA2, EPHB2, EPHB4, EPHB6, IRAK1, LCK, LIMK2, LYN, MALT1, MAP2K6, MAP3K5, MAP4K2, MAP4K4, MAPK1, MELK,
MET, MIB1, MPZL1, PDXK, PFKP, PGK1, PIK3CB, PIM1, PRKX, PRPS1, PTK7, RAF1, RPS6KA1, RYK, SGK1, SMG1, SRPK1, STK17B, STK38L, TLR1, TTK, UCK2, UGP2, VRK2, YES1
